DGIdb Drug Targets 2026
Organism: Homo sapiens
Source: Harmonizome
Sets of proteins targeted by drugs by data aggregation

DEOXYURIDINE MONOPHOSPHATE: TYMS
IBANDRONATE: FDPS, SIRT1
PI 3-KG INHIBITOR II: PIK3CG, PIK3CA
ENLIMOMAB PEGOL: ICAM1
IMIDOCARB DIPROPIONATE: UBE2N, PAX8, POLH
ANTI-NY-ESO-1 IMMUNOTHERAPEUTIC GSK-2241658A: CTAG1B
PEGINTERFERON LAMBDA-1A: IFNL1, IFNLR1, IL10RB
PSB-22219: P2RY12
THERAPEUTIC AUTOLOGOUS DENDRITIC CELLS: HMGB1, ERBB2
SC-51089: PTGER1
GLAXOSMITHKLINE COMPOUND 5H [PMID:20542694]: P2RY1
PEPTIDE 18 [PMID: 24350995]: PCSK2, PCSK7, PCSK6, FURIN
WAY-213613: SLC1A2
INSULIN ASPART PROTAMINE RECOMBINANT: INSR
NANOBODY NB32: CASR
T-0080: FPR1
IBUPROFEN SODIUM: PTGS1, PTGS2
ARRY-300: MAP2K2, MAP2K1, MET
MIROGABALIN BESYLATE: CACNA2D2, CACNA2D1
EUROPIUM-LABELLED MOUSE INSL5: RXFP4
MECAMYLAMINE: CHRNA2, CHRNA6, CHRNA1, CHRNA3, CHRNA4, CHRNA7
CYSTAMINE DIHYDROCHLORIDE: MPHOSPH8, MAPT, VDR, EHMT2
GSK-319347A: YES1
MENERBA: ESR2
CYCLOPHOSPHAMIDE: EHMT2
  A phosphorodiamide that is 1,3,2-oxazaphosphinan-2-amine 2-oxide substituted by two 2-chloroethyl groups at the amino nitrogen atom. (Chemical Entities of Biological Interest Ontology, CHEBI_4027)
MEDI-547: EPHA2
COMPOUND 15 [PMID: 32045236]: NT5E
SCH-900776: CHEK1
ECABET: PGC, PGA3
WNT-C59: PORCN
